Organism: Homo sapiens
Source: Human Reference Atlas ASCT+B tables
Organ: prostate female
References: DOI: 10.1002/path.5751

Gene markers (3):
CRNN KRT6A IVL

Cell type: squamous luminal epithelia, prostate female
Located in: epithelium of female urethra
